Organism: Homo sapiens
Source: MSigDB 2026.2.Hs, GO biological process

Members (5):
- PRTN3 (proteinase 3)
- CCR7 (C-C motif chemokine receptor 7)
- TAOK3 (TAO kinase 3)
- CCL19 (C-C motif chemokine ligand 19)
- F2RL1 (F2R like trypsin receptor 1)

Gene list: GOBP_MATURE_CONVENTIONAL_DENDRITIC_CELL_DIFFERENTIATION
mature conventional dendritic cell differentiation
Exact source: GO:0097029
